Organism: Arabidopsis thaliana
Source: Plant Cistrome DAP-seq (O'Malley et al. 2016)
Assay: DAP-seq on native, methylated leaf genomic DNA
Peaks: 110
Target rule: peak summit from 1,000 bp upstream to 200 bp downstream of the gene start

Genes with a peak near their start (51):
ALDH10A9, APX6, AT1G19970, AT1G19980, AT1G49032, AT1G62520, AT1G64010, AT1G64020, AT2G01023, AT2G08986, AT3G01740, AT3G09320, AT3G10030, AT3G19615, AT3G26490, AT3G43250, AT3G61950, AT4G01270, AT4G01870, AT4G15885, AT4G19220, AT4G30310, AT4G39670, AT5G44230, AT5G49525,
AT5G55040, ATMAK3, CBSX4, CDKC;1, CDPK1, CLV1, CW14, ERL2, ESP4, FNR1, HEXO3, HOL3, MPK17, NUDT7, PERK14, PEX10, RALFL19, RPT4A, SARA1A, SIP1, TI2, TMM, TRP1, UMAMIT43-psi, UMAMIT44,
XTH19

Regulon: AT3G12910 binding targets
Family: NAC
Product: NAC (No Apical Meristem) domain transcriptional regulator superfamily protein
GEO sample: GSM1925576
